GO term: heart valve development
Species: Gallus gallus
Database: Gene Ontology annotations
Description: The progression of a heart valve over time, from its formation to the mature structure. A heart valve is a structure that restricts the flow of blood to different regions of the heart and forms from an endocardial cushion.
Identifier: GO:0003170
Synonyms: cardiac valve development
Parent terms: is a animal gross anatomical part developmental process; part of heart development
Child terms with annotated genes: atrioventricular valve development (17); coronary sinus valve development (1); heart valve morphogenesis (31); semi-lunar valve development (26); cell proliferation involved in heart valve development (2)
Aspect: biological process
Evidence codes: IEA electronic annotation; IEP expression pattern

Genes annotated directly (2):
- SOX8 (SRY-box 8): involved in, IEP PMID:12351187
- SOX9 (SRY-box 9): involved in, IEP PMID:12351187; IEA

Further genes annotated to more specific terms (31):
- A0A8V0XY91
- ADAMTS19 (ADAM metallopeptidase with thrombospondin type 1 motif, 19)
- ADAMTS5 (ADAM metallopeptidase with thrombospondin type 1 motif 5)
- ATVR1 (serine/threonine-protein kinase receptor)
- BMP4 (bone morphogenetic protein 4)
- BMPR1A (bone morphogenetic protein receptor type 1A)
- BMPR2 (bone morphogenetic protein receptor type 2)
- DCHS1 (dachsous cadherin-related 1)
- DLL4 (delta like canonical Notch ligand 4)
- ELN (elastin)
- GATA3 (GATA binding protein 3)
- GATA4 (GATA binding protein 4)
- GATA5 (GATA binding protein 5)
- GJA5 (gap junction protein alpha 5)
- HEYL (hes related family bHLH transcription factor with YRPW motif like)
- JAG1 (jagged canonical Notch ligand 1)
- NOS3 (nitric oxide synthase 3)
- NOTCH1 (notch 1)
- NOTCH2 (notch 2)
- OLFM1 (olfactomedin 1)
- RB1 (RB transcriptional corepressor 1)
- RBPJ (recombination signal binding protein for immunoglobulin kappa J region)
- SLIT2 (slit guidance ligand 2)
- SLIT3 (slit guidance ligand 3)
- SMAD6 (SMAD family member 6)
- STRA6 (stimulated by retinoic acid 6)
- TBX20 (T-box 20)
- TGFB2 (transforming growth factor beta 2)
- TIE1 (tyrosine kinase with immunoglobulin like and EGF like domains 1)
- TWIST1 (twist family bHLH transcription factor 1)
- ZFPM1 (zinc finger protein, FOG family member 1)
